Organism: Sus scrofa
Source: Gene Ontology annotations
Aspect: biological process
Evidence codes: IEA electronic annotation

Genes annotated directly (3):
- CUL3 (cullin 3): involved in, IEA
- EGLN1 (egl-9 family hypoxia inducible factor 1): involved in, IEA
- VHL (von Hippel-Lindau tumor suppressor): involved in, IEA

GO term: regulation protein catabolic process at postsynapse
Any process that modulates the frequency, rate or extent of the chemical reactions and pathways resulting in the breakdown of a protein at the postsynapse.
Identifier: GO:0140252
Parent terms: is a regulation protein catabolic process at synapse
